# retinitis pigmentosa 20

Organism: Mus musculus
Source: Alliance of Genome Resources disease annotations
Evidence codes: IEA electronic annotation; TAS traceable author statement

A retinitis pigmentosa that has material basis in mutation in the RPE65 gene on chromosome 1p31.

Associated genes (1):
- Rpe65 (retinal pigment epithelium 65): implicated via orthology, IEA based on RPE65 (Hsa) | implicated, TAS (Rpe65<tm1Lrcb>) PMID:17933883

Identifier: DOID:0110353
Synonyms: RP20
Parent terms: is a autosomal recessive disease; is a retinitis pigmentosa
